# adenylate cyclase-activating G protein-coupled receptor signaling pathway

Organism: Bos taurus
Source: Gene Ontology annotations
Aspect: biological process
Evidence codes: IBA biological aspect of ancestor; IDA direct assay; IEA electronic annotation; ISS sequence or structural similarity

A G protein-coupled receptor signaling pathway in which the signal is transmitted via the activation of adenylyl cyclase activity which results in an increase in the intracellular concentration of cyclic AMP (cAMP). This pathway is negatively regulated by phosphodiesterase, which cleaves cAMP and terminates the signaling.

Genes annotated directly (13):
- ADCY1 (adenylate cyclase 1): involved in, IDA PMID:2022671; IBA
- ADCYAP1 (adenylate cyclase activating polypeptide 1): involved in, IDA PMID:9603988; IEA
- ADGRD1 (adhesion G protein-coupled receptor D1): involved in, ISS; IBA
- ADISSP (adipose secreted signaling protein): involved in, ISS; IEA
- AVPR2 (arginine vasopressin receptor 2): involved in, IEA; ISS
- CXCL10 (C-X-C motif chemokine ligand 10): involved in, ISS; IEA
- CXCL11 (C-X-C motif chemokine ligand 11): involved in, ISS; IEA
- GPR161 (G protein-coupled receptor 161): involved in, ISS; IBA
- GPR4 (G protein-coupled receptor 4): involved in, ISS; IBA; IEA
- PTH1R (parathyroid hormone 1 receptor): involved in, IEA; ISS; IBA
- SCT (secretin): involved in, IEA; ISS
- TSHR (thyroid stimulating hormone receptor): involved in, IBA; IEA; ISS
- VIP (vasoactive intestinal peptide): involved in, IDA PMID:9603988; IEA

Genes annotated directly: involved in, IEA (34):
CALCR CRHR1 SCTR GCG GLP1R TAAR5 GHRHR ABCA1 OR6A2 GIP VIPR1 HTR4 GPR62 RAMP3 RAP1A GPER1 GPHA2 DRD1 GPHB5 RAP1B OR4M1 TAAR1 GIPR ADGRG2 ADGRG5
ADRB3 DGKQ ADRB1 GPR119 RAMP2 OR51E2 ADRB2 DRD5 TAAR9

Genes annotated directly: involved in, IBA; IEA (15):
- ADORA2A (adenosine A2a receptor)
- ADCY9 (adenylate cyclase 9)
- CALCRL (calcitonin receptor like receptor)
- ADGRF1 (adhesion G protein-coupled receptor F1)
- MC4R (melanocortin 4 receptor)
- MC1R (melanocortin 1 receptor)
- PTGER4 (prostaglandin E receptor 4)
- MC5R (melanocortin 5 receptor)
- PRKACA (protein kinase cAMP-activated catalytic subunit alpha)
- ADCY5 (adenylate cyclase 5)
- PRKAR1A (protein kinase cAMP-dependent type I regulatory subunit alpha)
- LHCGR (luteinizing hormone/choriogonadotropin receptor)
- GPR26 (G protein-coupled receptor 26)
- PTGIR (prostaglandin I2 receptor)
- GCGR (glucagon receptor)

Genes annotated directly: involved in, IBA (37):
- GPR3 (G protein-coupled receptor 3)
- TBXA2R (thromboxane A2 receptor)
- ADM (adrenomedullin)
- LPAR2 (lysophosphatidic acid receptor 2)
- PTH (parathyroid hormone)
- ADCY4 (adenylate cyclase 4)
- ADGRF5 (adhesion G protein-coupled receptor F5)
- GPR12 (G protein-coupled receptor 12)
- PTGER2 (prostaglandin E receptor 2)
- PTGER1 (prostaglandin E receptor 1)
- LOC407218 (calcitonin-related polypeptide beta)
- CNR2 (cannabinoid receptor 2)
- ADCY8 (adenylate cyclase 8)
- RXFP2 (relaxin family peptide receptor 2)
- S1PR1 (sphingosine-1-phosphate receptor 1)
- CNR1 (cannabinoid receptor 1)
- PTGFR (prostaglandin F receptor)
- S1PR5 (sphingosine-1-phosphate receptor 5)
- MC3R (melanocortin 3 receptor)
- PRKAR2B (protein kinase cAMP-dependent type II regulatory subunit beta)
- ADGRG6 (adhesion G protein-coupled receptor G6)
- PTHLH (parathyroid hormone like hormone)
- PRKAR2A (protein kinase cAMP-dependent type II regulatory subunit alpha)
- LOC505773 (protein kinase cAMP-dependent X-linked catalytic subunit)
- GAL (galanin and GMAP prepropeptide)
- LPAR1 (lysophosphatidic acid receptor 1)
- ADORA2B (adenosine A2b receptor)
- MC2R (melanocortin 2 receptor)
- FSHR (follicle stimulating hormone receptor)
- UCN2 (urocortin 2)
- ADCY7 (adenylate cyclase 7)
- UCN3 (urocortin 3)
- ADCY6 (adenylate cyclase 6)
- PRKACB (protein kinase cAMP-activated catalytic subunit beta)
- PTGER3 (prostaglandin E receptor 3)
- ADGRF4 (adhesion G protein-coupled receptor F4)
- GNA13 (G protein subunit alpha 13)

Genes annotated directly: involved in, ISS (7):
ADCYAP1R1, CXCL9, FBN1, GNAS, GPR68, PF4, TACR2

Further genes annotated to more specific terms (15):
- ADRA1A (adrenoceptor alpha 1A)
- ADRA1B (adrenoceptor alpha 1B)
- ADRA1D (adrenoceptor alpha 1D)
- ADRA2A (adrenoceptor alpha 2A)
- CHRM3 (cholinergic receptor muscarinic 3)
- DRD3 (dopamine receptor D3)
- GNAL (G protein subunit alpha L)
- GNB1 (G protein subunit beta 1)
- GNG2 (G protein subunit gamma 2)
- GPBAR1 (G protein-coupled bile acid receptor 1)
- GPR101 (G protein-coupled receptor 101)
- GPR61 (G protein-coupled receptor 61)
- GRK2 (G protein-coupled receptor kinase 2)
- HTR6 (5-hydroxytryptamine receptor 6)
- RAPGEF2 (Rap guanine nucleotide exchange factor 2)

Identifier: GO:0007189
Synonyms: adenylate cyclase-activating GPCR signaling pathway; G protein signaling, adenylate cyclase activating pathway; G protein signaling, adenylyl cyclase activating pathway; G protein signalling, adenylate cyclase activating pathway; G protein signalling, adenylyl cyclase activating pathway; G-protein signaling, adenylate cyclase activating pathway
Parent terms: is a adenylate cyclase-modulating G protein-coupled receptor signaling pathway
Child terms with annotated genes: adenylate cyclase-activating dopamine receptor signaling pathway (8); adenylate cyclase-activating serotonin receptor signaling pathway (2); ligand-independent adenylate cyclase-activating G protein-coupled receptor signaling pathway (1); adenylate cyclase-activating G protein-coupled bile acid receptor signaling pathway (1); adenylate cyclase-activating adrenergic receptor signaling pathway (14)
